Organism: Homo sapiens
Source: Enrichr library Rummagene signatures
Set type: gene sets mined from supplementary tables of open-access papers
Resource: https://rummagene.com/

Labelled up (63):
COL15A1, CAMTA1, PDGFRB, VCAN, OLFML2B, COL4A1, FKBP10, CHN1, AMIGO2, THBS2, ARHGAP23, SERPINE1, CXCL2, COL8A1, KLF7, AGT, COL6A3, PHLDA1, EDNRA, CXCL3, TUBB3, LAMP3, TGM2, COL18A1, COL5A1,
TIMP1, MTCL1, CXCL1, COL1A1, SPON2, SPP1, TMEM158, CXCL11, ZNF532, SPARC, MAP3K20, STC1, CALU, ADAMTS4, COL1A2, RAB23, RHOQ, EREG, SULF1, KLHL5, SOCS3, APCDD1, ANO6, COL12A1, PLCB1,
ENAH, INHBB, GJC1, SLC12A4, RBPMS, STX2, ABI2, THY1, NES, FNDC1, WDR35, SERPINE2, NCS1

Set: PMC4023701-1476-4598-13-46-S1.xls-Trend UP-AREG
Study: PMC4023701
